Organism: Homo sapiens
Source: DGIdb

Targets (30):
- AMH (anti-Mullerian hormone): NCI
- AR (androgen receptor): DTC
- BCL2 (BCL2 apoptosis regulator): NCI
- BDNF (brain derived neurotrophic factor): NCI
- CP (ceruloplasmin): NCI
- CYP1A2 (cytochrome P450 family 1 subfamily A member 2): NCI
- CYP2C19 (cytochrome P450 family 2 subfamily C member 19): DTC
- CYP2C9 (cytochrome P450 family 2 subfamily C member 9): DTC
- CYP2D6 (cytochrome P450 family 2 subfamily D member 6 (gene/pseudogene)): DTC
- CYP3A4 (cytochrome P450 family 3 subfamily A member 4): DTC
- DNMT1 (DNA methyltransferase 1): NCI
- E2F1 (E2F transcription factor 1): NCI
- ERBB2 (erb-b2 receptor tyrosine kinase 2): NCI
- ESR1 (estrogen receptor 1): agonist; ChEMBL, DTC, GuideToPharmacology, TEND, TTD, TdgClinicalTrial
- ESR2 (estrogen receptor 2): agonist; GuideToPharmacology
- ESRRB (estrogen related receptor beta): inhibitor; DTC, GuideToPharmacology
- ESRRG (estrogen related receptor gamma): inhibitor; GuideToPharmacology, NCI
- GMNN (geminin DNA replication inhibitor): DTC
- HRAS (HRas proto-oncogene, GTPase): NCI
- LPO (lactoperoxidase): NCI
- MYC (MYC proto-oncogene, bHLH transcription factor): NCI
- NFE2L2 (NFE2 like bZIP transcription factor 2): DTC
- NPPC (natriuretic peptide C): NCI
- NR1H4 (nuclear receptor subfamily 1 group H member 4): DTC
- NR1I2 (nuclear receptor subfamily 1 group I member 2): DTC, PharmGKB
- PTGES3 (prostaglandin E synthase 3): NCI
- RORC (RAR related orphan receptor C): DTC
- SLC5A7 (solute carrier family 5 member 7): DTC
- TP53 (tumor protein p53): NCI
- WNT7A (Wnt family member 7A): NCI

Compound: DIETHYLSTILBESTROL
